# tRNA-uridine aminocarboxypropyltransferase activity

Organism: Canis lupus familiaris
Source: Gene Ontology annotations
Aspect: molecular function
Evidence codes: IBA biological aspect of ancestor; IEA electronic annotation

Catalysis of the reaction: a uridine in tRNA + S-adenosyl-L-methionine = a 3-[(3S)-3-amino-3-carboxypropyl]uridine in tRNA + S-methyl-5'-thioadenosine + H+.

Genes annotated directly (3):
- DTWD1 (DTW domain containing 1): enables, IEA; IBA
- DTWD2 (DTW domain containing 2): enables, IEA
- A0A8I3RV63: enables, IEA

Identifier: GO:0016432
Parent terms: is a transferase activity, transferring alkyl or aryl (other than methyl) groups; is a catalytic activity, acting on a tRNA
